PD238107
Homo sapiens, Probes & Drugs

Targets (7):
- CCNE1 (cyclin E1): cellular pActivity 8.4
- CCNK (cyclin K): cellular pActivity 7.14
- CCNT1 (cyclin T1): cellular pActivity 7.96
- CDK12 (cyclin dependent kinase 12): cellular pActivity 7.14
- CDK13 (cyclin dependent kinase 13): cellular pActivity 7.17
- CDK2 (cyclin dependent kinase 2): cellular pActivity 8.4
- CDK9 (cyclin dependent kinase 9): cellular pActivity 7.96
